NR3C1 ECC1 HG19
Homo sapiens, ChEA3, ENCODE ChIP-seq library

Content: genes bound by the factor in one ENCODE ChIP-seq experiment

Putative targets (206):
ACTBL2, ADAMTS8, ADIG, ADNP, AGPAT2, AHDC1, ALDH1L1, AMOTL2, ANKRD1, ANXA11, ARHGAP45, ARHGEF19, ARMC8, ATF1, ATP1A1, BRF1, CASTOR1, CAVIN2, CCDC121, CCN2, CCN5, CD151, CDK15, CDKN1A, CELSR1,
CHKA, CLCF1, CLDN16, CNKSR3, CNOT12, COL9A3, COQ8B, CP, CRIPTO, CRISPLD1, CUEDC1, CYTH3, DDIT4, DECR1, DLGAP1-AS1, DNAJC5B, DPP3, DUSP1, DUSP6, EGFR, ELANE, EMP1, EPHA2, EPS8L2, ETNK2,
EVA1A, FAM107A, FBXL16, FGF18, FKBP5, FMN1, FSTL3, FUNDC2, GAL3ST3, GAS2L1, GGT1, GGT5, GNMT, GPN1, GPR153, GSG1, GUCA2A, HDAC7, HELZ, HELZ2, HES1, HIF3A, HRCT1, ID1, IFRD1,
IGF2BP3, IGFBP1, IL1R2, IL27, INTS3, IP6K3, ITGB8, ITPKC, JPH2, KANK2, KAT8, KCNK15, KHDC4, KIAA0232, KIF16B, KLF10, KLF15, KLHDC7A, KRT13, KRT5, KRT6A, KRT7, KRT80, KRTAP2-2, LARGE2,
LEFTY1, LINC00111, LINC00511, LINC00548, LMNTD1, LNX1, LOXL4, LTBP3, MAP3K6, MBNL1-AS1, MBNL2, MED30, MIR221, MIR222, MIR3193, MIR345, MIR3936, MIR4429, MIR4478, MIR4505, MIR4530, MIR4669, MIR4673, MIR4799, MIR573,
MND1, MRPL57, MSMB, MT1X, MT2A, NAT2, NEDD9, NEK6, NF2, NFKBIA, NIBAN2, NLRX1, OCA2, OR13C2, PAPLN, PDLIM1, PDLIM2, PER1, PGC, PLCE1, PLEC, PNMT, PNPLA2, PON2, PPARGC1B,
PRR15L, PTK6, PTPN14, RAD54L, RFESD, RGS10, RHOBTB2, RNF224, RRAGD, RRAS, S100A10, S100A2, SCAF1, SCEL, SCGB1D2, SCNN1A, SETD7, SH2D6, SKA3, SLC19A2, SLC20A2, SLC25A45, SLC29A1, SLC45A4, SLC47A2,
SLC7A5, SLC7A5P2, SLPI, SMAD2, SMG9, SMPDL3B, SPTBN5, ST6GALNAC1, SULT1C2, SYT8, TACC3, TAGLN2, TENT5B, TMEM129, TMPRSS4, TMSB10, TMT1A, TMT1B, TP53I3, UBC, ULK1, UNC93A, UPK3B, WBP4, WFDC21P,
WWTR1-AS1, ZDHHC8BP, ZNF22, ZNF341, ZNF608, ZNF624
